PMC3033602__F1
Homo sapiens, Harmonizome dataset PFOCR Pathway Figure Associations 2024

Adapted from KEGG colorectal cancer pathway [, , ] (Pathway Figure Optical Character Recognition, )

Study: PMC3033602
Link: https://pfocr.wikipathways.org/figures/PMC3033602__F1.html
Set type: pathway
Association: protein-pathway associations extracted from figures in published literature
Measurement: association by literature curation

Genes (7):
APC, BAX, CASP9, FOS, NIN, SMAD2, SMAD4
